Organism: Homo sapiens
Source: miEAA, NPInter precursor

microRNAs (8):
hsa-mir-107 hsa-mir-122 hsa-mir-181c hsa-mir-181d hsa-mir-194-2 hsa-mir-320a hsa-mir-6838 hsa-mir-98

microRNA set: RP11-588K22.2
